# arterial calcification of infancy

Organism: Homo sapiens
Source: Rat Genome Database disease ontology annotations
Evidence codes: EXP inferred from experiment; IAGP association of genotype and phenotype; ISO sequence orthology; ISS sequence or structural similarity

A vascular disease that is characterized by generalized calcification of the arterial internal elastic lamina, leading to rupture of the lamina and occlusive changes in the tunica intima with stenosis and decreased elasticity of the vessel wall.

Genes annotated directly (2):
- ENPP1 (ectonucleotide pyrophosphatase/phosphodiesterase 1): EXP from CTD; IAGP from ClinVar PMID:10480624; IAGP from ClinVar PMID:12881724; 9 more
- ABCC6 (ATP binding cassette subfamily C member 6): EXP from CTD PMID:25758222

Identifier: DOID:0050644
Synonyms: GACI; generalized arterial calcification in infancy; generalized arterial calcification, of infancy; idiopathic infantile arterial calcification; IIAC; infantile arteriosclerosis
Parent terms: is a artery disease; is a Vascular Calcification
Child terms with annotated genes: Generalized Arterial Calcification of Infancy, 2 (1); Generalized Arterial Calcification of Infancy, 1 (1)
